GO term: CAAX-protein geranylgeranyltransferase complex
Species: Rattus norvegicus
Database: Gene Ontology annotations
Description: A heterodimeric enzyme, composed of an alpha and a beta subunit. Participates in the post-translational C-terminal modification of several small GTPases, allowing their targeting to the membrane.
Identifier: GO:0005953
Parent terms: is a intracellular protein-containing complex; is a transferase complex
Aspect: cellular component
Evidence codes: IBA biological aspect of ancestor; IDA direct assay; IEA electronic annotation; ISO sequence orthology; TAS traceable author statement

Genes annotated directly (2):
- Fnta (farnesyltransferase, CAAX box, subunit alpha): part of, IDA PMID:15248757; IBA; ISO
- Pggt1b (protein geranylgeranyltransferase type I subunit beta): part of, IDA PMID:14609943; IDA PMID:15248757; TAS PMID:8106351; IEA; 2 more
